Organism: Mus musculus
Source: DIANA-TarBase v9

Targets supported by HITS-CLIP, sRNA-Seq (1):
Atf4

microRNA: mmu-miR-495-3p
